Organism: Danio rerio
Source: FishEnrichr library GO Molecular Function 2018
Set type: genes annotated to a Gene Ontology molecular function

Genes (23):
- kcnk10a (potassium two pore domain channel subfamily K member 10a)
- kcnk10b (potassium two pore domain channel subfamily K member 10b)
- kcnk12 (potassium two pore domain channel subfamily K member 12)
- kcnk12l (potassium channel, subfamily K, member 12 like)
- kcnk13a (potassium two pore domain channel subfamily K member 13a)
- kcnk13b (potassium two pore domain channel subfamily K member 13b)
- kcnk15 (potassium channel, subfamily K, member 15)
- kcnk17 (potassium two pore domain channel subfamily K member 17)
- kcnk18 (potassium two pore domain channel subfamily K member 18)
- kcnk1a (potassium two pore domain channel subfamily K member 1a)
- kcnk1b (potassium two pore domain channel subfamily K member 1b)
- kcnk2a (potassium two pore domain channel subfamily K member 2a)
- kcnk2b (potassium two pore domain channel subfamily K member 2b)
- kcnk3a (potassium two pore domain channel subfamily K member 3a)
- kcnk3b (potassium two pore domain channel subfamily K member 3b)
- kcnk4a (potassium two pore domain channel subfamily K member 4a)
- kcnk5a (potassium two pore domain channel subfamily K member 5a)
- kcnk5b (potassium two pore domain channel subfamily K member 5b)
- kcnk6 (potassium two pore domain channel subfamily K member 6)
- kcnk7 (potassium two pore domain channel subfamily K member 7)
- kcnk9 (potassium two pore domain channel subfamily K member 9)
- si:ch211-261a10
- tmem175 (transmembrane protein 175)

Gene list: leak channel activity (GO:0022840)
